Organism: Homo sapiens
Source: miEAA, NPInter mature

microRNAs (3):
hsa-miR-6504-3p, hsa-miR-149-3p, hsa-miR-3064-3p

microRNA set: CTD-3126B10.1
